Plasmodium Merozoite surface protein 1 (Malaria MSP-1)
Therapeutic Target Database, clinical trial target

Gene: Malaria MSP-1
Synonyms: p195; PMMSA; Merozoite surface protein 1; Merozoite surface antigens
Class: Merozoite surface protein
Function: MSP-1 complex targets spectrin, a complex on the internal surface of the cell membrane of a red blood cell. The majority of the MSP-1 complex is shed upon entry into the red blood cell, but a small portion of the C-terminus, called MSP-119, is conserved.

Drugs by highest clinical status
Phase 1/2: AdCh63-MSP1
